TG(20:1(11Z)/20:4(5Z,8Z,11Z,14Z)/22:2(13Z,16Z))
Homo sapiens, Harmonizome dataset HMDB Metabolites of Enzymes

Link: http://www.hmdb.ca/metabolites/HMDB50670
Set type: metabolite
Association: protein-metabolite associations by manual literature curation
Measurement: association by literature curation

Genes (34):
SLC27A1 MGLL DGAT1 APOA5 PNLIPRP2 LIPE CPT1B PNLIP LIPG LIPF CD36 MOGAT1 PNLIPRP1 P4HB PNPLA4 PLB1 MTTP PNPLA3 DGAT2 LPL APOB CEL APOA1 CPT1A LIPA
MOGAT3 CETP CPT2 APOA4 APOC3 LIPC CES1 MOGAT2 APOE
